# CAGAGGC

Organism: Mus musculus
Source: miEAA, miRBase Seed family mature

microRNAs (1):
mmu-miR-7064-5p
